# thiamine pyrophosphate transmembrane transport

Organism: Mus musculus
Source: Gene Ontology annotations
Aspect: biological process
Evidence codes: IBA biological aspect of ancestor; IDA direct assay; IEA electronic annotation; ISO sequence orthology; ISS sequence or structural similarity

The process in which thiamine pyrophosphate is transported across a membrane.

Genes annotated directly (2):
- Slc44a4 (solute carrier family 44, member 4): involved in, IDA PMID:24379411; IBA; IEA; ISO
- Slc25a19 (solute carrier family 25 (mitochondrial thiamine pyrophosphate carrier), member 19): involved in, ISS; IBA; IEA; ISO

Identifier: GO:0030974
Synonyms: thiamin diphosphate transport; thiamin pyrophosphate transport; thiamine diphosphate transport; TPP transport
Parent terms: is a quaternary ammonium group transport; is a organophosphate ester transport; is a thiamine transmembrane transport
